GO term: eukaryotic translation initiation factor 4F complex
Species: Dictyostelium discoideum
Database: Gene Ontology annotations
Description: The eukaryotic translation initiation factor 4F complex is composed of eIF4E, eIF4A and eIF4G; it is involved in the recognition of the mRNA cap, ATP-dependent unwinding of the 5'-terminal secondary structure and recruitment of the mRNA to the ribosome.
Identifier: GO:0016281
Synonyms: cytoplasmic cap-binding complex; eIF-4F
Parent terms: is a RNA cap binding complex; part of cytoplasm
Aspect: cellular component
Evidence codes: IBA biological aspect of ancestor; ISS sequence or structural similarity

Genes annotated directly (1):
- eIF4g (eukaryotic translation initiation factor 4 gamma): part of, ISS; IBA

Genes annotated directly: part of, IBA (6):
- DDB_G0270910 (eukaryotic translation initiation factor 4E family protein)
- DDB_G0281979 (hypothetical protein)
- DDB_G0284841 (hypothetical protein)
- DDB_G0291820 (hypothetical protein)
- eIF4e (eukaryotic translation initiation factor 4E)
- eIF4e3 (eukaryotic translation initiation factor 4E member 3)
